Organism: Homo sapiens
Source: MSigDB 2026.2.Hs, Human Phenotype Ontology

Members (17):
- ACTC1 (actin alpha cardiac muscle 1)
- ADAMTS19 (ADAM metallopeptidase with thrombospondin type 1 motif 19)
- CITED2 (Cbp/p300 interacting transactivator with ED-rich tail 2)
- DHRS3 (dehydrogenase/reductase 3)
- ELN (elastin)
- FOCAD (focadhesin)
- GATA4 (GATA binding protein 4)
- GATA6 (GATA binding protein 6)
- MYH6 (myosin heavy chain 6)
- MYH7 (myosin heavy chain 7)
- NKX2-5 (NK2 homeobox 5)
- NRAP (nebulin related anchoring protein)
- NSD1 (nuclear receptor binding SET domain protein 1)
- TBX20 (T-box transcription factor 20)
- TLL1 (tolloid like 1)
- TMEM260 (transmembrane protein 260)
- TWIST1 (twist family bHLH transcription factor 1)

Gene set: HP_SYSTOLIC_HEART_MURMUR
Systolic heart murmur. A heart murmur limited to systole, i.e., between the first and second heart sounds S1 and S2. []
Exact source: HP:0031664
